Curated Gene Ontology annotations of one organism
Evidence codes: ISS sequence or structural similarity

host cell cytoplasmic vesicle membrane (cellular component, GO:0044162)
- B8XTP8 (Genome polyprotein): located in, ISS

Organism: Cosavirus A isolate Human/Pakistan/0553/-
